Organism: Homo sapiens
Source: Gene Ontology annotations
Aspect: molecular function
Evidence codes: TAS traceable author statement

Genes annotated directly (1):
- PPP1R8 (protein phosphatase 1 regulatory subunit 8): enables, TAS PMID:9153239

GO term: ribonuclease E activity
Catalysis of the cleavage of single-stranded RNA that is monophosphorylated at its 5'-end; cleavage occurs predominantly at 5 nucleotides from the 5'-end and in A + U-rich regions, and is blocked by the presence of a 5'-triphosphate group.
Identifier: GO:0008995
Parent terms: is a RNA endonuclease activity producing 5'-phosphomonoesters, hydrolytic mechanism
